# calcium-dependent phospholipase C activity (GO:0050429)

Organism: Mus musculus
Source: miEAA, GO Annotations indirect mature

microRNAs (3):
mmu-miR-541-5p, mmu-miR-34b-5p, mmu-miR-24-3p
